Disease: multisystemic smooth muscle dysfunction syndrome
Species: Homo sapiens
Database: GenCC gene-disease validity submissions
Identifier: MONDO:0013452

Genes (2):
- ACTA2 (actin alpha 2, smooth muscle): definitive (autosomal dominant, ClinGen) PMID:15371786 PMID:17994018; strong (autosomal dominant, Labcorp Genetics (formerly Invitae)) PMID:20734336 PMID:22831780; supportive (unknown, Orphanet) PMID:20734336; definitive (autosomal dominant, G2P) PMID:20734336 PMID:29300374
- MIR145 (microRNA 145): limited (autosomal dominant, PanelApp Australia) PMID:36649075
